Gene set: tegmentum
Species: Homo sapiens
Database: Harmonizome dataset TISSUES Text-mining Tissue Protein Expression Evidence Scores
Description: The dorsal part of the mesencephalon, formed by continuation of the dorsal parts of the cerebral peduncles across the median plane, and extending on each side from the substantia nigra to the level of the mesencephalic aqueduct. (BRENDA Tissue and Enzyme Source Ontology, BTO_0003388)
Set type: tissue
Association: protein-tissue associations from automated text-mining of biomedical literature
Measurement: association by text-mining

Genes (302):
TH, NTS, FOS, CHAT, HCRT, PORCN, CHRNA4, OPRM1, DRD2, TAC1, CCK, LHB, CALB1, PDYN, CNR1, NPS, PITX3, SLC17A6, DAD1, GRIA1, SLC18A2, CRH, PENK, BDNF, GAD2,
DBH, ACHE, GDNF, NPY, GHRL, HTR1A, PNMT, CALB2, GABBR1, PVALB, FOSB, POMC, GNRH1, CCKAR, BCS1L, VTA1, TAAR1, PSENEN, CREB1, TPH1, DRD3, GAL, NR4A2, SLC6A2, PNOC,
HTR3A, TMCC3, NPFF, OTX2, TECTA, IGLON5, PAQR8, CRHR1, CCKBR, LEP, CDAN1, DDC, SHISA6, PTH2, SLC6A4, TACR3, HCRTR1, EN1, SDF4, UTS2, SST, NEFL, NTN1, KCNJ9, KCNN3,
CHRNA5, GHSR, NPB, GRM1, CARTPT, PAQR7, RLN3, OXTR, GRIN2B, UNC5C, PAX6, CSPP1, SLC17A8, GRM5, GRIN2A, ROBO3, LMX1B, CHRNA6, LMX1A, PTK7, DECR1, TMEM245, OPRL1, UCN, MAOA,
RBFOX3, GAD1, TRIM37, GCH1, PPP1R1B, PTH2R, DST, HCRTR2, NTF3, KCNJ6, CHRNA3, TAC3, GPR52, HOMER2, SHH, GRIA2, SLC18A3, GRM2, FTL, NTSR2, RPGRIP1L, EN2, EIF4G2, RASGRF2, MAOB,
GRIK1, GRIA4, ADCY2, IGLL5, KCNJ12, LSAMP, GJD2, ABCE1, NPBWR1, CGA, SLC17A7, CHRNB4, TACR1, UTS2R, DTNA, UNC80, RUNDC3A, DCC, LEPR, GLP1R, NPW, BCHE, FGF2, GABRA2, PAX7,
SLC6A3, DRD4, ETV5, NTSR1, NPSR1, FAAH, MAPK1, NR4A3, CRHR2, NOL3, SNCB, TRH, FSCN1, CLOCK, CES1P1, DLST, AGRP, NGF, CNOT2, MAPT, SURF1, CORT, FUS, GBX2, FGF8,
RPTN, CADPS, RD3, PICK1, CAMK2G, PPP1R17, LARS1, RELN, CALCA, GLB1, ACD, REXO2, MME, SYT17, ZNF503, WNT1, DRD1, MC4R, ESR2, EGR1, PCDH19, SNCA, FOXK2, DAO, SNX27,
DAGLB, GALR3, EMX2, INS, PSMA3, CA4, RPS19BP1, COMT, ADCYAP1, RNF17, NPAS2, NALCN, HOMER1, CDH22, SLC17A5, NCF4, SUCLG2, OXT, SLC32A1, NPPA, SLC10A4, RGS2, FOXA2, ESYT1, GPR88,
ERBB4, NPPC, KMO, GFAP, RET, HDAC2, GRP, CDK5, PRKCG, PRAMEF6, RO60, GLI1, CAPS, FOXB1, ESR1, LRRK2, FGF22, SYP, PLEKHG4, ATXN3, HOMER3, NACC1, CAMK2A, AQP4, FGFR1,
CALM1, FOXA1, SIX1, CALM3, CALM2, OPRD1, FOXK1, MC5R, JUN, CA13, IGSF6, TAL2, MARCHF7, PITX2, UBN1, CHRNB2, ADRA2C, CSPG5, CHRM5, SEMG1, VIM, HSPA14, AVP, SLC25A12, GPR6,
TACR2, UCN3, ISL1, RXFP1, SNCG, TECTB, MAP2K1, GYPE, RXFP4, GALR1, NPFFR2, PLCG1, KCNH5, DOCK11, MOBP, ACCS, MEA1, NRG1, CHURC1, UCN2, SYN1, DAGLA, FOXJ2, DARS2, MTOR,
OPRK1, LMBR1
